Organism: Homo sapiens
Source: miEAA, GO Annotations indirect mature

microRNAs (54):
- hsa-let-7f-5p
- hsa-let-7g-3p
- hsa-miR-106a-5p
- hsa-miR-106b-5p
- hsa-miR-125a-5p
- hsa-miR-135b-3p
- hsa-miR-146a-5p
- hsa-miR-17-5p
- hsa-miR-186-3p
- hsa-miR-195-5p
- hsa-miR-20a-5p
- hsa-miR-20b-5p
- hsa-miR-214-3p
- hsa-miR-223-3p
- hsa-miR-24-3p
- hsa-miR-26b-5p
- hsa-miR-302a-3p
- hsa-miR-302b-3p
- hsa-miR-302c-3p
- hsa-miR-302d-3p
- hsa-miR-302e
- hsa-miR-372-3p
- hsa-miR-373-3p
- hsa-miR-4438
- hsa-miR-4640-5p
- hsa-miR-4726-5p
- hsa-miR-4731-5p
- hsa-miR-4735-5p
- hsa-miR-4775
- hsa-miR-5089-5p
- hsa-miR-512-3p
- hsa-miR-519d-3p
- hsa-miR-520a-3p
- hsa-miR-520b-3p
- hsa-miR-520c-3p
- hsa-miR-520d-3p
- hsa-miR-520e-3p
- hsa-miR-520g-3p
- hsa-miR-520h
- hsa-miR-526b-3p
- hsa-miR-5589-5p
- hsa-miR-590-3p
- hsa-miR-619-5p
- hsa-miR-6504-3p
- hsa-miR-6506-5p
- hsa-miR-6508-3p
- hsa-miR-6512-3p
- hsa-miR-6720-5p
- hsa-miR-6807-5p
- hsa-miR-6849-3p
- hsa-miR-6853-5p
- hsa-miR-7151-3p
- hsa-miR-93-5p
- hsa-miR-98-5p

microRNA set: positive regulation of natural killer cell chemotaxis (GO:2000503)
